microRNA set: multivesicular body, internal vesicle lumen (GO:0097489)
Species: Mus musculus
Database: miEAA, GO Annotations indirect mature

microRNAs (6):
- mmu-miR-129-5p
- mmu-miR-3088-3p
- mmu-miR-30a-5p
- mmu-miR-30c-5p
- mmu-miR-433-3p
- mmu-miR-5101
